Gene list: superficial stratum of LPrP
Species: Mus musculus (genes given as human orthologs)
Database: Harmonizome dataset Allen Brain Atlas Adult Mouse Brain Tissue Gene Expression Profiles
Set type: tissue
Association: gene-tissue associations by differential expression of gene across tissues
Measurement: gene expression by in situ hybridization

High expression (413):
PHYHIPL, TAFA2, ZNF777, MAST3, SLC35A4, CASP3, ZNF366, ZNF697, HIPK4, BCL7C, CETN2, PKN1, LRRIQ1, UGT2B10, DKK2, PCIF1, PHF21B, FBXO34, IRAG2, ACER1, MUC20, ECD, PLXND1, TAS2R42, PIK3R2,
TCTN2, PRPF39, INS, MED10, CEP95, MBLAC2, ZNF830, NMT2, PPP2R2C, STRA8, ZC3H12A, EPHA5, ANKEF1, NEGR1, SAMD4B, CCNE1, FBXO45, OTUD7B, JPT1, SHANK2, SNX18, PDGFA, KRT34, PCSK9, NPM2,
MYH3, POLD4, MXD4, NVL, NLRP4, CLK2, NWD2, HSPA1L, EPHA10, RNF130, PIK3AP1, GPR162, ZNF469, FAM3C, ABCG8, ITGA2B, IL27, PRKAR1B, EFL1, TCERG1, IFT56, APOB, FUT1, PTN, E2F3,
BLM, FILIP1, COX17, PPFIBP1, TRIM60, FAM163B, PPP4R2, OTC, DNAJC10, TMEM247, TYW2, ENDOU, PDZRN3, HS3ST1, RSRC1, PDZD11, PID1, SLC9A4, CPPED1, JAZF1, RRAD, PSMB5, PIBF1, PODNL1, RAB12,
ASGR1, C5orf52, ESPNL, NPBWR1, COMMD10, NAPB, SLC17A4, PRKCQ, OLFM1, TYROBP, BBIP1, MALSU1, ANKRD13C, TFEC, AP3S1, CDK7, TXNDC15, RPRM, CD19, ACKR1, MYOG, WDR47, SYP, PADI3, LRRC66,
NAB1, PPP2CA, C19orf67, PPP1R1A, LARS2, TECPR2, FSD2, ERC2, DKKL1, STMN2, MMADHC, MCM2, PSRC1, AP4E1, ATOH8, UBE2Q1, BRPF3, GNB1, SEPTIN5, CRY2, GTPBP2, ZC3H18, RTN1, FBF1, IRF2BP1,
TSPEAR, MATN3, KCTD14, KLHL41, DLGAP3, XKR7, RARS2, LRRN4CL, C1QTNF4, ERP27, ACTR2, VGF, NANOS2, MAP4K1, IL13, ZNF446, CDIPT, MSTN, FAT1, ZAR1, GATB, PPP1R15B, ADAMTS8, SCUBE1, GIPC1,
GPATCH1, MORC2, LACTB, FAM241B, NUDT14, CAVIN3, LRFN4, FBXO6, CCDC39, CMPK1, DOCK3, POLR2E, CHRND, ATG12, MPP2, DISC1, HACE1, CORO1A, TENM4, KICS2, DHDH, FYB2, SLC39A10, SLC30A3, BKGD,
MRPL44, INTS6L, RNF138, BMP1, PCLAF, KLC1, GUCY1A2, RTN4, CD40, SAPCD2, NDST4, PCDHB14, FOXN4, PRX, JMJD4, BTAF1, SEMA6B, CDK5RAP3, STXBP5, MAK16, RGS14, ADORA2B, ZBTB10, TNNT3, RAC1,
SLITRK5, POLH, RPE, KLK5, MICAL1, PPP1R12A, LIPG, CCDC54, RUFY1, ATP6V1D, UBL4A, SYT17, BIRC7, SGTB, MAT2B, HOXB1, LAMC2, CRACR2A, RAB23, PDE4B, FHL2, CABLES1, TSPAN13, AK9, EPHA6,
WRAP53, HACD2, CNTN5, ACP3, LYPLA2, SLC68A1, DHRS3, CDHR1, SPEG, OTUD6A, BZW1, LYSMD4, ARHGEF28, KPNA6, TTC9B, B4GALT6, MAPK7, ARHGDIA, RNF25, GNAT3, TFDP1, LOC101928220, RFX2, LY96, TMA7,
POC1A, OCRL, PRICKLE2, RAB43, ABHD16A, OXCT1, CDK5R2, BMP4, PTPN6, DDA1, HNRNPUL2, RMND1, AKIRIN1, ANTXR2, UBQLN4, USP16, GPRIN1, ARSB, APOM, APOL2, CYTIP, MCL1, AMBP, SPPL3, EIPR1,
LSM14B, ZBTB34, SPMIP3, B3GAT1, RFX3, PAX4, CCR8, TSSK2, ACTN4, EVC2, ARPP21, HSD17B14, TWIST2, INHA, MTA1, LRRC57, PPP1CA, ITGAV, TTPA, FIS1, PCDHGC5, TMOD4, PTPRG, PEX5, CDC42SE2,
HEY1, EGR4, KCNJ4, DOLPP1, C10orf62, EPHA3, RCVRN, BRAP, DNAAF6, CEP152, ELP6, TRIM44, ODAPH, SLC22A1, NSMCE4A, UBE2R2, COX6B2, AFG1L, A1CF, CAMK1, TMEM231, MMP16, CACTIN, WSB2, CTBS,
KRT15, ARHGEF5, DDX54, SERTAD2, ZBTB48, UNC13B, CCDC148, MGAT2, PRR15L, PRSS22, CREB3L4, CCN3, CDPF1, NFATC4, MCEE, CCKBR, PGBD1, C12orf42, DRP2, MTARC2, TTPAL, NTRK3, KCTD11, MAP9, NRTN,
ZNF436, SEC63, AK5, ERCC4, ATP2B2, MCRS1, ROBO2, OAZ3, ZNF280B, PICK1, EIF4G3, BAZ1A, SOX18, MYO3A, ASTL, IL34, TMEM35A, MYO9B, FGD2, ZBTB17, C12orf71, FFAR2, IGF2BP2, NPPC, GASK1A,
PPP1R13B, IL1RAPL1, FAM76A, NSUN5, DAB2IP, SLC25A14, FEM1A, DNASE2B, C1orf174, SYNPO2L, TSPAN7, NOCT, CARM1

Low expression (710):
ITGA8, TMBIM4, ABCA13, ARHGAP12, ATP7B, ANKRD55, KCNG2, NUPR2, PCOLCE, SYT8, CLDND2, PALS2, NKAIN3, GLP1R, AGBL1, GJB6, HVCN1, ACADL, P2RX6, PREX2, NKAIN4, OR51S1, TAOK2, CAPN2, TMEM190,
CCDC61, CRYGD, TEAD1, CLDN7, RTTN, MICALL2, TPCN2, P4HB, MC3R, HYAL4, HCCS, DDIAS, PYROXD2, IFT70B, OR51E1, DSG3, OR51A7, MTM1, UNC93A, USP40, PRKRA, PIK3CA, KCTD8, CD46, DLEC1,
IQSEC1, PGM3, CSF1, GET1, ZNF627, NXPE2, PLD5, CCDC38, LYZ, GNPDA2, AVP, AHNAK, SLC4A9, IGSF5, CP, PMP22, PHLDB2, STK36, SLC25A10, ADGRV1, OSBPL9, RAB20, EPCIP, CAMP, WNT2B,
ANKRD22, SMARCD2, CCDC146, SEMA4G, SPO11, ZNF726, EZR, NTN4, ANXA1, SLC22A4, DIAPH3, GGACT, OSBPL7, MAGEE2, CD151, SKIDA1, CTIF, ETNPPL, ADGB, USP25, LOC101928991, EMB, ZPBP, TAS2R13, TXNRD1,
MSTO1, OR52B4, ALDH5A1, OR3A3, ZNF689, ADAM29, LMTK1, DCST1, SNX22, CLIC3, EDIL3, SMC6, P2RY1, CREBL2, CRBN, GBX2, NRBP1, ZNF658, DENND2B, B3GALT5, HDHD2, CDH5, HORMAD1, NEURL2, ODF4,
ATP13A5, PLCB2, OR6F1, LY86, RARRES2, PLG, RP1, AP5B1, AIG1, HYKK, GRAMD2B, KCTD5, ERMARD, ARHGAP28, IL10RA, UCK1, SORBS3, TMEM234, HCN4, SHD, DDX31, SCAF11, ZFP41, ITIH3, ITGA3,
RBL2, AIF1, OR11A1, ZNF559-ZNF177, CFH, SERPIND1, KRT14, ABAT, OR4C3, USH2A, DOCK7, GPC4, CYP27A1, KHDRBS2, PRKAA1, LYRM9, DNAJC3, BCL2L14, SYT15, TUBB1, SLC25A13, SERPINF1, SORD, TAS2R60, SFXN5,
SYCP3, CD207, CXCL6, CCL25, CDNF, RNF13, ATP5MC1, ARHGEF40, USP54, SLC15A4, TRPM6, RGR, DMP1, CTRC, PTGER3, ABHD10, FANCM, ATP7A, TPD52L2, OR2B11, NDUFA3, PBX1, SPAST, KAT2B, ESYT1,
IRF1, SCN7A, SCNM1, MRPS15, UBXN7, RAD51D, DNMT3B, SNTB1, ADAM30, BTN2A2, DPT, MEX3C, DENND4B, PRDX1, GBE1, NMRAL1, EN2, MXRA8, CHRNA9, SLC11A2, SPRYD7, IRAG1, C11orf65, MARCHF3, GALE,
FZD6, TCIRG1, LSM6, ILDR1, PODXL2, SNAPIN, FBXL13, ISCA2, SELENOP, OR2C1, SPAG4, SLC25A34, CSRP2, MAP2K7, ZBTB49, SETBP1, GJD4, LVRN, SAXO6, GYS2, C1orf50, LRRC3C, C14orf93, RGS5, HUNK,
MS4A8, LTBP3, CD164, SLC2A4, SLC28A3, PLEKHG2, RAB21, TPRKB, NSUN3, SCO1, MTUS2, CPXM1, ZNF605, ZNF567, SEC31B, VWCE, DCN, RNF212, TSPAN12, LRCOL1, EDNRA, RASSF4, DOCK11, ELOVL5, TEX26,
SACM1L, KRTDAP, DTL, PNKD, NFATC2IP, STIL, TMEM41A, SLC39A13, RNF152, AGMO, KCNH8, CD63, CMTM8, TNC, TTLL10, SPINT4, HTR2B, CERS2, PPA1, CCR4, AICDA, DDX47, COL13A1, NSMAF, LPAR1,
ZNF502, ZNF566, MRPS11, C20orf96, IGF2, DNM2, TEKTL1, SLAMF1, CD82, NDE1, CTNNA3, MAVS, GPAT4, ZYG11A, SNX32, TTYH2, CFL2, HES7, ZSCAN10, CCSER1, CSHL1, TTK, BCAM, ZCRB1, GRIP2,
ATP13A4, TSACC, ACBD3, EEF2, OR10J5, HAL, LRPPRC, POSTN, CDHR4, AMIGO2, ZBTB40, EBF2, TTC38, CASP4, PAPPA2, TXNIP, AK4, LGR4, NEDD9, CRYAB, ABCD3, CAPRIN2, LAPTM4A, TIMP4, RALGDS,
MAD2L1, GAB1, AXDND1, RASSF8, TRMU, PLOD1, ATG2B, PLCB4, GIP, STARD9, TSC22D3, CD55, CAPNS1, SCG3, SLC16A1, AKR1C3, ZNF692, ACSS2, MKI67, HOPX, ANKRD24, ATP11A, RXFP2, TNS1, RPS15A,
KCNJ13, ACHE, DOCK10, GSN, KLHL25, AGTRAP, ZSWIM2, TCF12, SLC7A5, TIE1, CYP2J2, HIPK2, FADS6, KIF13A, RASGRP3, RIT2, C8orf58, SMAD6, CECR2, SGO2, PPARD, RNF213, TSPAN8, ZNF205, P2RX3,
DBR1, MCUB, LCN9, TMPRSS11F, PCM1, HSPA9, MTHFD1, ZNRF4, CUZD1, MAOA, AKNA, RYR3, TAF9B, HJURP, LY6G6D, ANKRD34B, FCHSD2, KIAA1328, IZUMO3, KRT81, ZFP69, DDX55, TTC4, SREBF1, VMO1,
AVIL, GMNC, CRYGN, LYPLA1, IL1R1, GPR139, TNRC6A, NOVA1, CBLN4, ZAN, MROH9, LMF1, TTC36, TRIM6-TRIM34, NMRK2, LGALS3BP, IFNK, LPXN, NRXN1, TAS2R1, MORN2, NBAS, CCND3, HPGD, PAQR8,
WDFY3, OR6N1, MCOLN1, OR51I1, ELOVL6, RTL8C, PKN3, BCAP31, TTC1, KCNJ10, MAP4K4, FASN, S100A1, CABYR, SCGN, USP35, IVD, VWF, EPS15, ACLY, OSBPL1A, HOXC9, ZNF35, SLC1A7, NDRG1,
OR52I2, MMP2, FERMT3, CLK1, PPP1R3A, ADGRE5, QRSL1, RPL26, LSAMP, ACSL5, NT5C3A, GALNT17, VIM, HEPACAM, PTGDS, MAGEH1, CCDC121, PACS2, RPL12, EVA1B, RPS11, HIGD1A, GLI3, KCNA10, ESAM,
DKK4, CEP192, NDUFS8, TYMP, LY6D, PLEKHH1, CLIC4, FGFR1, CACNA2D4, SOD3, HSD11B1, SLCO1B3, OR2AG1, GHRH, HP, ARHGEF10L, NENF, GRAP, RAB9B, ERICH6B, RPL19, DTX1, NRP1, NINL, BAZ2B,
MUM1, PAQR5, ATP11C, UBE2L6, SLC32A1, PGF, MAEL, CD9, COL18A1, COTL1, SUV39H2, KAT5, ZCCHC24, C21orf91, SLC22A8, DDX11, SDR39U1, ITGB1, TBC1D16, MCAM, PHACTR4, OXA1L, DPYSL3, ANKRD65, TEX11,
EFEMP2, GLDN, GALM, SUSD1, P2RX5, VEGFA, GPR101, SPR, LCAT, PILRA, TMEM126B, GUCY2D, MYL9, GABRG3, CFAP107, ALDH1L1, TMEM132C, C1S, ZFPM2, NDRG2, ABCC4, SPARC, HOXA5, DENND1B, RSBN1L,
CBLIF, HDAC8, B3GNT1, STK11, ENPP4, RERE, ZKSCAN2, DCAF8, VPS35L, CACNA2D3, ANXA5, RNF128, ALG2, VSIG10, FLT1, NIPSNAP1, KCNJ8, PHGDH, BTG1, VAMP1, IAH1, OR9A2, SLC8B1, ASPA, KISS1R,
ADIPOR2, SLC6A13, GPR63, HADHB, KLF2, ACAD9, ARHGEF10, AVPR2, ECI2, OR13D1, EVI2A, MIER3, S100B, SPTSSB, PAPLN, TMEM39A, KNDC1, NUBPL, FCHSD1, MET, HK2, GSDMD, SYCE2, PIEZO1, ALOX15,
TELO2, OASL, DBP, PIAS2, IL6ST, METTL26, MAGED2, SCARB2, PARD6G, PRPSAP2, CST8, LRRC10, MZT1, PRR5L, MRPL1, AKAP12, MRPS9, EMC8, OPALIN, RPS17, SH3BGRL2, SGMS1, LRIG1, TSPAN2, HSPD1,
SPOCK3, RGS13, ATAD5, FGFRL1, WNK1, MINAR1, RILP, MAP4K2, HDLBP, TAF15, CCDC82, OGDHL, ITM2A, EOGT, SYNDIG1, CA2, PRAP1, SGCG, ATPAF2, MAG, MIER1, AZIN2, PARP4, PKNOX1, MAPRE3,
CPEB2, CASKIN1, PCYT2, AGO3, ISL1, DNM3, TDRD1, LAMP1, ANO4, STEAP2, NR3C2, MOBP, CFAP300, IL1B, TRIM47, CYSLTR1, KLK6, UNC5B, CEP162, TVP23A, TAFAZZIN, MAGEA11, ACTN2, BCAN, ZC3H12C,
TMBIM1, EEF2KMT, IL17RB, PIKFYVE, DOP1A, MPLKIP, SLC44A1, DDR1, SYCP1, CXXC4
